# Hoarse Cry

Organism: Homo sapiens
Source: Harmonizome dataset DisGeNET Gene-Phenotype Associations
Set type: phenotype
Association: gene-phenotype associations curated from genetic association studies
Measurement: genetic association by data aggregation from genome-wide association and other genetic association studies

Genes (7):
- LAMA3 (laminin subunit alpha 3)
- PIGN (phosphatidylinositol glycan anchor biosynthesis class N)
- SPECC1L (sperm antigen with calponin homology and coiled-coil domains 1 like)
- TSHR (thyroid stimulating hormone receptor)
- PAX8 (paired box 8)
- ASAH1 (N-acylsphingosine amidohydrolase 1)
- TSHB (thyroid stimulating hormone subunit beta)

Link: https://www.disgenet.org/browser/0/1/0/C2678303
